Organism: Mus musculus
Source: MSigDB 2026.2.Mm, Mammalian Phenotype Ontology

Members (12):
- Cav1 (caveolin 1, caveolae protein)
- Il6 (interleukin 6)
- Synm (synemin, intermediate filament protein)
- Scube3 (signal peptide, CUB domain, EGF-like 3)
- Aars1 (alanyl-tRNA synthetase 1)
- Nos3 (nitric oxide synthase 3, endothelial cell)
- Ptpn11 (protein tyrosine phosphatase, non-receptor type 11)
- Agtr2 (angiotensin II receptor, type 2)
- Tnni3k (TNNI3 interacting kinase)
- Trim54 (tripartite motif-containing 54)
- Ldb3 (LIM domain binding 3)
- Klk1 (kallikrein 1)

Gene set: MP_DECREASED_HEART_LEFT_VENTRICLE_POSTERIOR_WALL_THICKNESS
decrease in the depth of the cardiac wall on the posterior side of the heart left ventricle
Exact source: MP:0014316
